G protein-coupled ADP receptor activity
Gallus gallus, Gene Ontology annotations

Combining with ADP and transmitting the signal across the membrane by activating an associated G-protein; promotes the exchange of GDP for GTP on the alpha subunit of a heterotrimeric G-protein complex.

Identifier: GO:0001621
Parent terms: is a G protein-coupled purinergic nucleotide receptor activity
Aspect: molecular function
Evidence codes: IBA biological aspect of ancestor; IEA electronic annotation; ISS sequence or structural similarity

Genes annotated directly (3):
- P2RY6 (pyrimidinergic receptor P2Y6): enables, IBA; IEA
- P2RY1 (purinergic receptor P2Y1): enables, ISS; IBA
- P2RY12 (purinergic receptor P2Y12): enables, IEA
